# pancytopenia

Organism: Mus musculus
Source: Rat Genome Database disease ontology annotations
Evidence codes: IAGP association of genotype and phenotype; IMP mutant phenotype; ISO sequence orthology

An anemia that is characterized by a reduction in the number of red blood cells, white blood cells, and platelets.

Genes annotated directly (33):
- Rpl27a (ribosomal protein L27A): ISO from CTD PMID:21674502
- Mecom (MDS1 and EVI1 complex locus): ISO from ClinVar PMID:25741868; ISO from CTD PMID:27725143
- Syp (synaptophysin): ISO from ClinVar PMID:25741868
- Nlrc4 (NLR family, CARD domain containing 4): ISO from ClinVar PMID:25741868
- Epas1 (endothelial PAS domain protein 1): IMP PMID:12750163
- Csf3 (colony stimulating factor 3 (granulocyte)): ISO from CTD PMID:17505274
- Mocos (molybdenum cofactor sulfurase): ISO from CTD PMID:29935280
- Tspear (thrombospondin type laminin G domain and EAR repeats): ISO from ClinVar PMID:22678063
- Mmadhc (methylmalonic aciduria (cobalamin deficiency) cblD type, with homocystinuria): ISO from ClinVar PMID:25741868
- Tmem67 (transmembrane protein 67): ISO from ClinVar PMID:19466712
- Pola1 (polymerase (DNA directed), alpha 1): ISO from ClinVar PMID:25741868
- Kif5b (kinesin family member 5B): ISO from ClinVar
- Rhog (ras homolog family member G): ISO from ClinVar PMID:9614181
- Dkc1 (dyskeratosis congenita 1, dyskerin): ISO from ClinVar
- Fancc (Fanconi anemia, complementation group C): IMP PMID:9531583; ISO PMID:10627482
- Thpo (thrombopoietin): ISO from ClinVar PMID:24085763
- Hadhb (hydroxyacyl-CoA dehydrogenase trifunctional multienzyme complex subunit beta): ISO from ClinVar PMID:25741868
- F10 (coagulation factor X): ISO from ClinVar PMID:12028042
- Ikzf1 (IKAROS family zinc finger 1): ISO from ClinVar PMID:28492532
- Epo (erythropoietin): ISO from CTD PMID:9051142
- Dnajc21 (DnaJ heat shock protein family (Hsp40) member C21): ISO from ClinVar PMID:25741868
- Dhfr (dihydrofolate reductase): ISO from CTD PMID:21310276
- Slc46a1 (solute carrier family 46, member 1): ISO from CTD PMID:21346251
- Runx1 (runt related transcription factor 1): ISO from ClinVar PMID:30990344
- Ap3b1 (adaptor-related protein complex 3, beta 1 subunit): ISO from ClinVar PMID:25741868
- Ddx41 (DEAD box helicase 41): ISO from ClinVar PMID:25741868
- Lig4 (ligase IV, DNA, ATP-dependent): ISO from ClinVar PMID:11779494
- Zcchc8 (zinc finger, CCHC domain containing 8): ISO from ClinVar PMID:25741868
- Tert (telomerase reverse transcriptase): ISO from ClinVar PMID:17785587
- Ttr (transthyretin): ISO from ClinVar PMID:10211412
- Unc13d (unc-13 homolog D): ISO from ClinVar PMID:14622600
- Tcn2 (transcobalamin 2): ISO from ClinVar PMID:16199547
- Nudt15 (nudix hydrolase 15): IAGP from MouseDO

Further genes annotated to more specific terms (9):
- Samd9l (sterile alpha motif domain containing 9-like)
- Mthfr (methylenetetrahydrofolate reductase)
- Itgb3 (integrin beta 3)
- Slx4 (SLX4 structure-specific endonuclease subunit)
- Dnase2a (deoxyribonuclease II alpha)
- Dpp9 (dipeptidylpeptidase 9)
- Serpine1 (serine (or cysteine) peptidase inhibitor, clade E, member 1)
- Ace (angiotensin I converting enzyme)
- Slx1b (structure-specific endonuclease subunit SLX1B)

Identifier: DOID:12450
Synonyms: pancytopenias
Parent terms: is a anemia; is a hematopoietic system disease
Child terms with annotated genes: Fanconi-like syndrome (2); Myelocerebellar Disorder (1); AUTOINFLAMMATORY-PANCYTOPENIA SYNDROME (1); Banti's Syndrome (4); Immunodeficiency 111 (1)
